Disease: primary progressive aphasia
Species: Rattus norvegicus
Database: Rat Genome Database disease ontology annotations
Description: A frontotemporal dementia that characterized by the progressive onset of language impairments, and gradual deterioration of these abilities over time, associated with atrophy of the language network of the brain, including frontal, temporal, and parietal regions of the left hemisphere. It is caused by a loss of tissue (atrophy) in the area of the brain that is responsible for producing language.
Identifier: DOID:0081388
Synonyms: Mesulam's syndrome; Mesulam Syndrome; Primary Progressive Aphasias
Parent terms: is a aphasia; is a frontotemporal dementia
Child terms with annotated genes: progressive non-fluent aphasia (1); semantic dementia (2)
Evidence codes: ISO sequence orthology

Genes annotated directly (1):
- Prnp (prion protein): ISO from ClinVar PMID:10581230

Further genes annotated to more specific terms (3):
Grn, Mapt, Tbk1
